Transcription factor: MTF2 (metal response element binding transcription factor 2)
Species: Homo sapiens
Database: ChEA3 tissue library, muscle
Content: genes co-expressed with the factor in samples of this tissue

Co-expressed genes (300):
PPAT, SLC25A13, ALX1, SMC3, NPM1, SUV39H2, NUP160, PPP4R3A, ARHGAP19, SMARCA5, TOPBP1, U2SURP, ANP32A, HNRNPR, MCMBP, MSH6, MSH2, MND1, SRPK1, CCDC138, HAUS6, PCLAF, DARS2, SMARCC1, SAAL1,
LRRC40, SLC25A24, NAA15, HNRNPC, CCT2, TFAM, MATR3, HSPD1, NAE1, BRWD3, CSE1L, MED23, GLMN, MIS18A, EXOSC3, ETNK1, SRSF7, VPS33A, SCML2, NUDT21, ZNF24, GMPS, DROSHA, WDR35, TIMCC,
DHX40, DNA2, PRPF39, WDR75, NUP133, PRELID3B, NUP205, CDCA7, RNF138, SUMO2P1, ERI2, TOP2B, NUP107, RAD51AP1, PRMT3, BPNT1, CENPK, NUP155, PSMD14, VDAC1P5, CEP57, SERBP1, RP11-181C21.4, NUCKS1, SUMO2P6,
PHF6, ATAD5, NUDCD2, HSPA14, MCM8, CPSF6, NASP, RBBP4, INTS4, AC104297.1, LRRC34, DTL, EIF3A, NCBP3, FEM1B, RPS3, CDCA5, TMPO, AFDN, CNOT10, RFC5, E2F5, IPO11, TCERG1, CCNJ,
ARMC10P1, AC019097.7, PKMP5, FIGNL1, DTYMK, N4BP2, RP11-501C14.7, NDC1, RACK1, RAD9A, STIL, RP11-514O12.4, CHEK1, GINS1, SRSF5, KNTC1, ANP32E, TTK, BANF1P3, ZC3H15, XPO1, NOL11, RP11-111F16.2, CCNT1, NUP43,
NSMCE4A, TICRR, YOD1, SET, UBA2, SNRPGP2, RLIG1, CTPS2, ARL5B, SPCS3, PKN2, POLR1B, EXOSC3P1, AC125232.1, LIN28B, RPA3, CTDSPL2, SMS, CDC25A, EZH2, FUBP1, TTC19, POGK, SINHCAF, CDC25C,
KB-67B5.12, SUPT16H, PSPC1, RPL22L1, LTA4H, PLK4, AC092646.2, PRPSAP2, TXNL4A, RFWD3, COX20P1, RBM39, DBF4, RP11-447L10.1, PGAM1P12, DDX20, FAIM, TBC1D31, MCM4, MCM10, VRK1, DONSON, HEY1, ESX1, ERCC6L,
TMEM170A, RP11-601I15.1, MKS1, TAF5, USP16, RAN, SPDL1, MAD2L1, ZNF711, GTF3C3, RGPD1, PRPF38A, CEP135, VDAC1P4, RP11-51L5.5, CFAP206, MRE11, HMGN1, TRA2B, SEPTIN3, NEK2, DEPDC1B, RFC4, PNRC2P1, NUF2,
CCSAP, AC067945.3, CDC6, CKAP5, RP11-364P2.2, DENR, KDM1A, C8A, RP11-321N4.5, DSG2, THOC1, HNRNPA1, CHML, MCM6, PGAM4, LMNB1, PABPC1P2, NCAPH, HNRNPCP3, XPO5, FANCL, PRMT9, RSL24D1P1, TTLL4, RFC3,
SIKE1, COPZ1, LETM1P2, BLM, CENPH, NCKAP1, BRIP1, CDK1, CHD8, DAP3, HDAC2, RMI2, AC022182.2, TTI1, ZNF281, TTC29, TMIGD2, CTD-2132N18.3, CNOT6, DPRXP5, DCP2, RP11-490H24.5, RP11-152F13.10, CENPI, HNRNPA1P10,
DNAJC9, BUB1, MYBL2, RP11-15J10.1, HELLS, C5orf34, G2E3, GTF3C4, PAICS, ZBTB33, FAM169A, SERPINB7, TCEA1P4, KRAS, GMNN, CDC7, UTP15, NUSAP1, AURKB, ZWILCH, ZNF678, SPIN4, IGF2BP1, HMGB2, GINS2,
EMG1, SLC2A3P1, TPM3P7, ENO1P1, ZBTB5, PKMP1, EED, SERPINB4, SFPQ, KIF4A, RP13-225O21.5, CNOT1, CBX3, RP11-108A14.2, AASDH, MCM2, SENP1, IREB2, MCM3, PRMT1P1, MAP2K4, PUM1, TOMM20, TRA2A, SP9
